Organism: Homo sapiens
Source: Harmonizome dataset CCLE Cell Line Gene CNV Profiles
Set type: cell line
Association: gene-cell line associations by copy number variation of gene across cell lines
Measurement: copy number variation by microarray

High copy number (10):
MIR99AHG, CELP, LINC00222, HTR6, NBL1, TMCO4, MICOS10, MICOS10-NBL1, SIGLEC14, CAPZB

Low copy number (119):
- SPATA17 (spermatogenesis associated 17)
- MAN1C1 (mannosidase alpha class 1C member 1)
- SLC15A2 (solute carrier family 15 member 2)
- PLCXD2 (phosphatidylinositol specific phospholipase C X domain containing 2)
- SLC2A8 (solute carrier family 2 member 8)
- PANX2 (pannexin 2)
- DUSP14 (dual specificity phosphatase 14)
- ANGPT1 (angiopoietin 1)
- FLJ33534 (Putative uncharacterized protein FLJ33534)
- NR1H4 (nuclear receptor subfamily 1 group H member 4)
- SYNRG (synergin gamma)
- LOC100507391
- RRP15 (ribosomal RNA processing 15 homolog)
- TGFB2-AS1 (TGFB2 antisense RNA 1)
- LINC00210 (long independently transcribed non-coding RNA 210)
- ST8SIA1 (ST8 alpha-N-acetyl-neuraminide alpha-2,8-sialyltransferase 1)
- MIR4634 (microRNA 4634)
- DRD1 (dopamine receptor D1)
- SFXN1 (sideroflexin 1)
- TRABD (TraB domain containing)
- TGFB2 (transforming growth factor beta 2)
- MSX2 (msh homeobox 2)
- GMDS (GDP-mannose 4,6-dehydratase)
- SNORA74B (small nucleolar RNA, H/ACA box 74B)
- CPEB4 (cytoplasmic polyadenylation element binding protein 4)
- CREBRF (CREB3 regulatory factor)
- NKX2-5 (NK2 homeobox 5)
- PGBP (pepsinogen B, pseudogene)
- STAP1 (signal transducing adaptor family member 1)
- BOD1 (biorientation of chromosomes in cell division 1)
- ATP6V0E1 (ATPase H+ transporting V0 subunit e1)
- ADGRV1 (adhesion G protein-coupled receptor V1)
- NSG2 (neuronal vesicle trafficking associated 2)
- C5orf47 (chromosome 5 open reading frame 47)
- BNIP1 (BCL2 interacting protein 1)
- CPLX2 (complexin 2)
- FLJ16171
- STC2 (stanniocalcin 2)
- LOC285593
- CENPC (centromere protein C)
- THOC3 (THO complex subunit 3)
- LAMA2 (laminin subunit alpha 2)
- MIR4460 (microRNA 4460)
- TSLP (thymic stromal lymphopoietin)
- STARD4 (StAR related lipid transfer domain containing 4)
- EPB41L4A-AS1 (EPB41L4A antisense RNA 1)
- SNORA13 (small nucleolar RNA, H/ACA box 13)
- SLC25A46 (solute carrier family 25 member 46)
- EPB41L4A-AS2 (EPB41L4A antisense RNA 2)
- ISOC1 (isochorismatase domain containing 1)
- MIR4633 (microRNA 4633)
- NREP-AS1 (NREP antisense RNA 1)
- FARS2 (phenylalanyl-tRNA synthetase 2, mitochondrial)
- MINAR2 (membrane integral NOTCH2 associated receptor 2)
- SLC27A6 (solute carrier family 27 member 6)
- NREP (neuronal regeneration related protein)
- CAMK4 (calcium/calmodulin dependent protein kinase IV)
- WDR36 (WD repeat domain 36)
- TMED7 (transmembrane p24 trafficking protein 7)
- TMED7-TICAM2 (TMED7-TICAM2 readthrough)
- TICAM2 (TIR domain containing adaptor molecule 2)
- HRH2 (histamine receptor H2)
- CDO1 (cysteine dioxygenase type 1)
- ATG12 (autophagy related 12)
- GRAMD2B (GRAM domain containing 2B)
- ARL14EPL (ARF like GTPase 14 effector protein like)
- LINC00992 (long independently transcribed non-coding RNA 992)
- CCDC112 (coiled-coil domain containing 112)
- TRIM36 (tripartite motif containing 36)
- PGGT1B (protein geranylgeranyltransferase type I subunit beta)
- FEM1C (fem-1 homolog C)
- AP3S1 (adaptor related protein complex 3 subunit sigma 1)
- FAM170A (family with sequence similarity 170 member A)
- ADAMTS19 (ADAM metallopeptidase with thrombospondin type 1 motif 19)
- SNCAIP (synuclein alpha interacting protein)
- SNCAIP-AS3 (SNCAIP antisense RNA 3)
- ALDH7A1 (aldehyde dehydrogenase 7 family member A1)
- PHAX (phosphorylated adaptor for RNA export)
- LVRN (laeverin)
- LOC100505841
- SRFBP1 (serum response factor binding protein 1)
- LOX (lysyl oxidase)
- TSSK1B (testis specific serine kinase 1B)
- YTHDC2 (YTH N6-methyladenosine RNA binding protein C2)
- PRRC1 (proline rich coiled-coil 1)
- C5orf63 (chromosome 5 open reading frame 63)
- SEMA5A (semaphorin 5A)
- SPMIP10 (sperm microtubule inner protein 10)
- SEMA6A (semaphorin 6A)
- SLC39A11 (solute carrier family 39 member 11)
- CEP120 (centrosomal protein 120)
- ZNF474 (zinc finger protein 474)
- SNX2 (sorting nexin 2)
- DCP2 (decapping mRNA 2)
- FTMT (ferritin mitochondrial)
- FBN2 (fibrillin 2)
- CTXN3 (cortexin 3)
- MARCHF3 (membrane associated ring-CH-type finger 3)
- SLC12A2-DT (SLC12A2 divergent transcript)
- SLC12A2 (solute carrier family 12 member 2)
- LMTK1 (lemur tail kinase 1)
- PRDM6 (PR/SET domain 6)
- PPIC (peptidylprolyl isomerase C)
- ESRRG (estrogen related receptor gamma)
- DTWD2 (DTW motif tRNA-uridine aminocarboxypropyltransferase 2)
- EPB41L4A (erythrocyte membrane protein band 4.1 like 4A)
- KCNN2 (potassium calcium-activated channel subfamily N member 2)
- HSD17B4 (hydroxysteroid 17-beta dehydrogenase 4)
- CSNK1G3 (casein kinase 1 gamma 3)
- CHSY3 (chondroitin sulfate synthase 3)
- STARD4-AS1 (STARD4 antisense RNA 1)
- PRR16 (proline rich 16)
- MEGF10 (multiple EGF like domains 10)
- SNX24 (sorting nexin 24)
- LMNB1 (lamin B1)
- ZNF608 (zinc finger protein 608)
- USH2A (usherin)
- APC (APC regulator of Wnt signaling pathway)
- DMXL1 (Dmx like 1)

Gene set: GP2D
